negative regulation of chronic inflammatory response to non-antigenic stimulus (GO:0002881)
Mus musculus, miEAA, GO Annotations indirect mature

microRNAs (5):
mmu-miR-3470a mmu-miR-3473d mmu-miR-484 mmu-miR-532-3p mmu-miR-674-5p
